PBX1 (PBX homeobox 1)
Homo sapiens, ChEA3 tissue library, osteoblast

Content: genes co-expressed with the factor in samples of this tissue

Co-expressed genes (299):
C1R, TBC1D8, ZFP36L2, CXCL6, C1S, CDC20P1, SLC7A8, SLC9A9, FOXF2, NFATC4, PDZRN3, SMPDL3A, IGFBP4, LRRK2, SLC40A1, DCN, REV3L, POM121L9P, EGFR, ZFP36, MTHFR, PPARGC1A, NFIA, CTDSP2, C10orf105,
GSTM5, C1RL, FAM110B, ACE, IRAK3, XPNPEP2, ANKRD33B, ZFP36L1, CPXM2, LAMA4, FOXQ1, GPR153, GLUL, SELENBP1, MRGPRF, NFKB1, SECTM1, STOM, IRX1, RBMS1P1, BOC, PRRT2, GGTLC4P, RP11-824M15.3, MLLT6,
RAB3D, CAPN3, SEMA3B, A4GALT, GAS1, CYP27A1, ADAMTS9, CFB, ADCY3, PGM5, CLU, MASP1, PTK2B, LY75-CD302, FBLN2, GALNT15, SOD2, ADGRD1, SLC7A7, ADAM33, NUMA1, TWIST1, FAXDC2, TGFBR3, CH17-472G23.4,
MTMR9LP, OR2A15P, THRA, CD7, SLC38A4, CPT1A, DUX4L33, DENND3, OSR1, MAP3K12, TNFAIP2, C16orf86, CH25H, RIPOR3, METTL25B, OSR2, GDPD5, IL17F, OR6U2P, ID2, SIK2, PDGFRA, S1PR2, TNS2, COL16A1,
LAMB2, FNDC3A, CYP7B1, BRINP2, IRX2-DT, MAGEB18, HDAC5, SLC10A6, TCIM, HPD, CBX6, RP11-78F17.3, POM121L7P, NLGN3, RARRES1, SOD3, HSD11B1, SLC26A11, FRAT1, ALDH1A1, ADH1B, ALDH3B1, CFAP126, YPEL4, DGLUCY,
CYP19A1, F10, AC114755.3, CBX7, PLEKHA6, HCG4P11, SIM1, STAT5A, ZNF519P3, TWIST2, JUNB, DHRS3, IL1R1, S1PR3, EXPH5, NYNRIN, GRTP1, KANK1, BHLHE22, EPHB6, RASL11A, OLFM4, TRANK1, GAL3ST4, IL6R,
CSDC2, SLC35E2B, ZHX2, KPLCE, WNT2, NBPF22P, PIK3R1, CCR7, FOXF1, TBX5, KCNJ2, RP11-106M3.2, MEIS1, ARID1B, CRABP1, ANTXR1, CLDN23, CHRDL1, TBX4, ERMP1, ADH1A, PRIMA1, MBL3P, AR, MOB3C,
GTF2IRD1, POU2AF3, ZCCHC24, SPIDR, RP11-813P10.2, SOCS1, ATXN7L1, TMEM200B, TNFSF13B, HCG4P7, EIF4BP2, PGM5P4, NID1, ELF1, ALX3, ADHFE1, TMTC1, ABCC1, CTD-2666L21.3, PLA2G6, ISL2, VILL, FBLN1, TTTY25P, APCDD1,
ADAMTS15, SLC12A7, GRK5, CDC42EP4, GBP2, EEPD1, ACVRL1, WASHC2A, ZC3H12C, DAPK2, PRSS59P, IRS2, POM121L1P, ATXN7L2, SERPING1, CEBPD, SYPL2, ARHGAP20, REXO1L2P, UNC93B1, ACBD4, MAP3K8, CRTC1, RASL11B, RP11-382M14.1,
C1QTNF1, STAT6, PRRT1, CD3E, EPHX2, IL11RA, IL15RA, TMT1A, VASN, IFT140, RNASEL, ADGRA2, ROM1, APPL2, HLA-H, SAV1, PNPLA7, PTPRU, TMEM140, BCL3, GLDN, KANK2, NFKBIA, XPC, RASL12,
LPAR1, AC079112.1, GPR174, OR4C49P, PEX12P1, RP11-385N17.3, DAB1, APOD, AVIL, GLCCI1, ADM, PDK4, SCN1B, TMEM100, BTN3A1, CD248, FAM20C, ZNF503, CHKB-CPT1B, PTN, C22orf15, OR7D4, OR7E108P, RP11-1036F1.1, TNFSF12,
DPT, PTCH1, KCNIP2, RARG, IRF2BPL, OR7E4P, GPRC5B, AC008132.13, C3, ADCY9, MUC5AC, CD81, CBLN3, CCDC71L, MIA-RAB4B, LGALS9, SNCAIP, JAK3, ARAP1, TMEM198B, SAA2-SAA4, HSD17B1P1, P4HTM, FAM167B
